Set: PMC8668154-NIHMS1759313-supplement-4.xlsx-FASTED H3K9bhbH4K12bhb ISCTA up-Unnamed 1
Species: Homo sapiens
Database: Enrichr library Rummagene signatures
Study: PMC8668154
Set type: gene sets mined from supplementary tables of open-access papers
Resource: https://rummagene.com/

Labelled up (26):
- MT2A (metallothionein 2A)
- TM4SF4 (transmembrane 4 L six family member 4)
- FBP1 (fructose-bisphosphatase 1)
- COX6B2 (cytochrome c oxidase subunit 6B2)
- HSDL2 (hydroxysteroid dehydrogenase like 2)
- CPT1A (carnitine palmitoyltransferase 1A)
- ACACB (acetyl-CoA carboxylase beta)
- ACOT2 (acyl-CoA thioesterase 2)
- HYI (hydroxypyruvate isomerase (putative))
- ACOT1 (acyl-CoA thioesterase 1)
- ACADVL (acyl-CoA dehydrogenase very long chain)
- EHHADH (enoyl-CoA hydratase and 3-hydroxyacyl CoA dehydrogenase)
- PEX11A (peroxisomal biogenesis factor 11 alpha)
- FUT1 (fucosyltransferase 1 (H blood group))
- ME1 (malic enzyme 1)
- HMGCS2 (3-hydroxy-3-methylglutaryl-CoA synthase 2)
- CIRBP (cold inducible RNA binding protein)
- MT1X (metallothionein 1X)
- CROT (carnitine O-octanoyltransferase)
- SLC22A3 (solute carrier family 22 member 3)
- PXMP4 (peroxisomal membrane protein 4)
- NDRG1 (N-myc downstream regulated 1)
- ACOT4 (acyl-CoA thioesterase 4)
- VMAC (vimentin type intermediate filament associated coiled-coil protein)
- KLF11 (KLF transcription factor 11)
- PLIN2 (perilipin 2)
